# abnormal cell cycle arrest in mitotic metaphase with condensed chromosomes

Organism: Schizosaccharomyces pombe
Source: PomBase single-locus phenotype annotations

A cellular process phenotype in which progression through the mitotic cell cycle is arrested in metaphase under conditions where arrest does not normally occur, and in which chromosomes remain condensed.

Genes whose perturbation gives this phenotype (1):
- dis2 (type 1 serine/threonine-protein phosphatase catalytic subunit Dis2): dis2-11 (amino_acid_mutation, Not assayed or wild type, microscopy) PMID:8978689

Identifier: FYPO:0007303
Synonyms: abnormal cell cycle arrest in metaphase of mitotic cell cycle with condensed chromosomes; abnormal cell cycle arrest in mitotic metaphase with condensed chromosomes during vegetative growth; abnormal mitotic cell cycle arrest in metaphase with condensed chromosomes
Parent terms: is a abnormal cell cycle arrest in mitotic metaphase
